# Trifluoperazine dihydrochloride

Organism: Homo sapiens
Source: DSigDB
Evidence: approved drug, ChEMBL activity

Targets (2):
- KCNH2 (potassium voltage-gated channel subfamily H member 2): Potency 2818.4 nM
- MPHOSPH8 (M-phase phosphoprotein 8): Potency 19952.6 nM
